brucellosis;
Homo sapiens, Harmonizome dataset GAD Gene-Disease Associations

A primary bacterial infectious disease that is caused by the bacteria of the genus Brucella, when humans come in contact with contaminated animals or animal products or ingestion of infected food products. The disease has_symptom fever, has_symptom sweat, has_symptom headache, has_symptom back pain, has_symptom physical weakness, has_symptom joint pain and has_symptom fatigue. (Human Disease Ontology, DOID_11077)

Set type: disease
Association: gene-disease associations curated from genetic association studies
Measurement: genetic association by data aggregation from genome-wide association and other genetic association studies

Genes (5):
PTPN22, IL6, TNF, IL10, TGFB1
